DDX21 (Homo sapiens): relations recorded in curated interaction databases (part 2 of 2)

DDX21 interacts with PNMA8A (BioGRID) [PMID 33961781]; PNN (BioGRID) [PMID 35271311]; PNO1 (BioGRID) [PMID 35271311]; POLE3 (BioGRID) [PMID 35831314]; POLR1G (BioGRID) [PMID 34079125]; POLR2D (BioGRID) [PMID 35271311]; POLR2E (BioGRID) [PMID 35271311]; POP1 (BioGRID) [PMID 33961781, 35271311]; PPAN (BioGRID) [PMID 33961781]; PPIE (BioGRID) [PMID 27684187]; PPIH (BioGRID) [PMID 35271311]; PPP1CC (BioGRID) [PMID 30344098]; PPP2R2B (IntAct) [PMID 19156129]; PRC1 (BioGRID) [PMID 31586073]; PRKAB1 (IntAct) [PMID 17353931]; PRKCB (IntAct/BioGRID) [PMID 31980649]; PRKD1 (IntAct/BioGRID) [PMID 31980649]; PRKN (BioGRID) [PMID 35256949, 35509820]; PRKRA (BioGRID) [PMID 33961781]; PRMT1 (BioGRID) [PMID 34728620]; PRMT5 (HPRD) [PMID 17158748]; PRP4K (BioGRID) [PMID 35271311]; PRPF3 (BioGRID) [PMID 35271311]; PRPF4 (BioGRID) [PMID 35271311]; PRPF40A (BioGRID) [PMID 35271311].
DDX21 interacts with PRPF8 (IntAct/BioGRID) [PMID 15034300, 35271311, 35831314]; PRR3 (BioGRID) [PMID 33961781]; PRRC2C (BioGRID) [PMID 35271311]; PSPC1 (BioGRID) [PMID 35271311]; PSTPIP1 (IntAct/BioGRID) [PMID 17353931]; PTEN (BioGRID) [PMID 31685992]; PTPRB (BioGRID) [PMID 33961781]; PUM3 (BioGRID) [PMID 33961781]; PURA (BioGRID) [PMID 33961781]; PURG (BioGRID) [PMID 33961781]; RAB21 (BioGRID) [PMID 35271311]; RAB5A (IntAct/BioGRID) [PMID 31980649]; RAF1 (BioGRID) [PMID 36244648]; RALY (BioGRID) [PMID 35271311]; RAN (HPRD) [PMID 17158748]; RANBP10 (BioGRID) [PMID 33961781]; RARA (BioGRID) [PMID 20431927, 22939629, 26186194, 28514442]; RB1CC1 (BioGRID) [PMID 34226595]; RBFOX2 (BioGRID) [PMID 34133714]; RBM17 (BioGRID) [PMID 35271311]; RBM19 (BioGRID) [PMID 33961781]; RBM23 (BioGRID) [PMID 33961781]; RBM28 (BioGRID) [PMID 33961781]; RBM34 (IntAct/BioGRID) [PMID 28514442, 33961781]; RBM39 (BioGRID) [PMID 22939629, 28302793, 35271311].
DDX21 interacts with RBM4 (IntAct/BioGRID) [PMID 28514442, 33961781]; RBM42 (BioGRID) [PMID 35271311]; RBM8A (BioGRID) [PMID 35271311]; RBMX (BioGRID) [PMID 35271311]; RBMX2 (BioGRID) [PMID 33961781, 35271311]; RC3H1 (BioGRID) [PMID 23663784, 30209976]; RC3H2 (BioGRID) [PMID 23663784, 30209976]; RCC1 (HPRD) [PMID 17158748]; RECQL4 (BioGRID) [PMID 29229926]; RELA (IntAct) [PMID 14743216]; REST (BioGRID) [PMID 27976729]; REXO4 (BioGRID) [PMID 33961781]; RIOK1 (BioGRID) [PMID 21081503]; RNF113A (BioGRID) [PMID 35819319]; RNF168 (BioGRID) [PMID 27558965]; RNPS1 (BioGRID) [PMID 22939629]; RPF2 (BioGRID) [PMID 33961781]; RPL10 (IntAct/BioGRID) [PMID 26496610]; RPL10A (BioGRID) [PMID 35271311]; RPL11 (BioGRID) [PMID 33961781, 35271311]; RPL13 (BioGRID) [PMID 33961781, 35271311]; RPL13A (BioGRID) [PMID 33961781, 35271311]; RPL14 (BioGRID) [PMID 26186194, 33961781]; RPL15 (BioGRID) [PMID 33961781]; RPL17 (BioGRID) [PMID 33961781].
DDX21 interacts with RPL18 (BioGRID) [PMID 33961781]; RPL18A (BioGRID) [PMID 33961781]; RPL19 (BioGRID) [PMID 22939629, 33961781, 35271311]; RPL21 (BioGRID) [PMID 35271311]; RPL22 (BioGRID) [PMID 33961781, 35271311]; RPL23A (BioGRID) [PMID 33961781, 35271311]; RPL23AP32 (BioGRID) [PMID 33961781]; RPL26 (BioGRID) [PMID 33961781]; RPL26L1 (BioGRID) [PMID 33961781]; RPL27 (BioGRID) [PMID 35271311]; RPL27A (BioGRID) [PMID 33961781, 35271311]; RPL28 (BioGRID) [PMID 33961781]; RPL3 (BioGRID) [PMID 33961781]; RPL30 (IntAct/BioGRID) [PMID 28514442, 33961781]; RPL31 (BioGRID) [PMID 22939629, 34079125, 35271311]; RPL32 (BioGRID) [PMID 33961781]; RPL34 (BioGRID) [PMID 34133714]; RPL35 (BioGRID) [PMID 35271311]; RPL36 (BioGRID) [PMID 33961781, 35271311]; RPL36AL (BioGRID) [PMID 33961781]; RPL37 (BioGRID) [PMID 33961781]; RPL37A (IntAct/BioGRID) [PMID 22939629, 28514442, 33961781]; RPL39 (BioGRID) [PMID 35271311]; RPL4 (BioGRID) [PMID 33961781, 35271311]; RPL5 (BioGRID) [PMID 22939629, 33961781, 35271311].
DDX21 interacts with RPL6 (BioGRID) [PMID 22939629, 33961781]; RPL7 (BioGRID) [PMID 22939629]; RPL7A (BioGRID) [PMID 33961781]; RPL7L1 (BioGRID) [PMID 33961781]; RPL8 (BioGRID) [PMID 33961781]; RPL9 (BioGRID) [PMID 33961781]; RPL9P7 (BioGRID) [PMID 33961781]; RPL9P8 (BioGRID) [PMID 33961781]; RPLP0 (BioGRID) [PMID 33961781]; RPLP2 (BioGRID) [PMID 33961781, 35271311]; RPN1 (IntAct) [PMID 28877994]; RPRD1B (IntAct) [PMID 28877994]; RPS10 (BioGRID) [PMID 33961781]; RPS11 (BioGRID) [PMID 22939629]; RPS15 (BioGRID) [PMID 33961781]; RPS15A (BioGRID) [PMID 35271311]; RPS16 (BioGRID) [PMID 33961781, 35271311]; RPS18 (BioGRID) [PMID 35271311]; RPS19 (BioGRID) [PMID 33961781, 35271311]; RPS2 (BioGRID) [PMID 33961781]; RPS20 (BioGRID) [PMID 35271311]; RPS23 (BioGRID) [PMID 22939629]; RPS24 (BioGRID) [PMID 22939629, 34079125, 35271311]; RPS26 (BioGRID) [PMID 35271311]; RPS27A (BioGRID) [PMID 33961781].
DDX21 interacts with RPS28 (BioGRID) [PMID 35271311]; RPS3 (BioGRID) [PMID 33961781]; RPS3A (BioGRID) [PMID 33961781, 35271311]; RPS5 (BioGRID) [PMID 33961781]; RPS6 (IntAct/BioGRID) [PMID 29568061, 33961781]; RPS6KB2 (BioGRID) [PMID 30320934]; RPS7 (BioGRID) [PMID 35271311]; RPS8 (BioGRID) [PMID 35271311]; RPS9 (BioGRID) [PMID 33961781]; RPSA (IntAct) [PMID 28877994]; RPSA2 (BioGRID) [PMID 33961781]; RRBP1 (IntAct) [PMID 28877994]; RRP12 (BioGRID) [PMID 33961781]; RRP1B (IntAct/BioGRID) [PMID 19710015, 20926688, 33961781]; RRP7A (BioGRID) [PMID 22939629]; RRP8 (BioGRID) [PMID 33961781]; RRS1 (IntAct/BioGRID) [PMID 22939629, 28514442, 33961781]; RSBN1 (BioGRID) [PMID 33961781]; RSL1D1 (BioGRID) [PMID 22939629, 33961781, 35271311]; RSPRY1 (IntAct) [PMID 28877994]; RSRC1 (BioGRID) [PMID 35271311]; RTCA (IntAct/BioGRID) [PMID 17353931]; RUFY1 (BioGRID) [PMID 36282215]; RUNX1 (BioGRID) [PMID 28533407]; RYBP (IntAct) [PMID 34316702].
DDX21 interacts with S100A9 (BioGRID) [PMID 22939629]; SAFB (IntAct/BioGRID) [PMID 28877994, 35271311]; SAFB2 (BioGRID) [PMID 35271311]; SAP18 (BioGRID) [PMID 22939629]; SART1 (BioGRID) [PMID 35271311]; SART3 (BioGRID) [PMID 33961781]; SBDS (BioGRID) [PMID 19602484]; SCARNA22 (BioGRID) [PMID 22751105]; SDAD1 (BioGRID) [PMID 33961781]; SDC4 (IntAct) [PMID 28877994]; SEC13 (IntAct) [PMID 28877994]; SEC23A (IntAct) [PMID 28877994]; SEC23B (IntAct) [PMID 28877994]; SEC24C (IntAct) [PMID 28877994]; SEH1L (IntAct) [PMID 28877994]; SEMA7A (IntAct) [PMID 28877994]; SEPHS1 (IntAct) [PMID 28877994]; SEPTIN2 (IntAct) [PMID 28877994]; SEPTIN7 (IntAct) [PMID 28877994]; SERBP1 (BioGRID) [PMID 35271311]; SERPINH1 (IntAct) [PMID 28877994]; SET (IntAct) [PMID 28877994]; SETD1A (IntAct) [PMID 28877994]; SF1 (IntAct) [PMID 28877994]; SF3B1 (BioGRID) [PMID 35831314].
DDX21 interacts with SFPQ (IntAct/BioGRID) [PMID 22939629, 28877994]; SGF29 (IntAct) [PMID 28877994]; SGTA (IntAct) [PMID 28877994]; SH3GL1 (IntAct) [PMID 28877994]; SH3KBP1 (IntAct) [PMID 28877994]; SHKBP1 (IntAct) [PMID 28877994]; SHQ1 (BioGRID) [PMID 33961781]; SINHCAF (BioGRID) [PMID 22865885]; SIPA1L3 (IntAct) [PMID 28877994]; SIRT7 (BioGRID) [PMID 22586326]; SLBP (IntAct) [PMID 28877994]; SLTM (BioGRID) [PMID 35271311]; SMARCA1 (BioGRID) [PMID 22939629]; SMARCA5 (BioGRID) [PMID 35831314]; SMN1 (IntAct) [PMID 28877994]; SMN2 (IntAct) [PMID 28877994]; SMNDC1 (IntAct/BioGRID) [PMID 17353931]; SMTN (IntAct) [PMID 28877994]; SMURF1 (BioGRID) [PMID 23184937]; SNAI1 (BioGRID) [PMID 29331416]; SNIP1 (BioGRID) [PMID 30404004]; SNRNP200 (BioGRID) [PMID 35271311]; SNRNP40 (BioGRID) [PMID 35271311, 37689310]; SNRNP70 (IntAct/BioGRID) [PMID 28877994, 29802200, 35271311]; SNRPA (BioGRID) [PMID 35271311].
DDX21 interacts with SNRPC (BioGRID) [PMID 35271311]; SNRPF (BioGRID) [PMID 35271311]; SNW1 (IntAct) [PMID 20467437, 28877994]; SNX9 (IntAct) [PMID 28877994]; SON (BioGRID) [PMID 22939629, 35271311]; SORBS1 (IntAct) [PMID 28877994]; SORBS2 (IntAct) [PMID 28877994]; SOX2 (BioGRID) [PMID 34732716]; SPDL1 (BioGRID) [PMID 30258100]; SPINT1 (IntAct) [PMID 28877994]; SPTAN1 (IntAct/BioGRID) [PMID 28877994, 30021884]; SPTBN1 (IntAct) [PMID 28877994]; SPTY2D1 (BioGRID) [PMID 33961781]; SQSTM1 (IntAct) [PMID 28877994]; SRC (IntAct) [PMID 28877994]; SRP14 (BioGRID) [PMID 33961781]; SRP68 (BioGRID) [PMID 35271311]; SRPK1 (IntAct/BioGRID) [PMID 15034300, 35831314]; SRPK2 (IntAct/BioGRID) [PMID 23602568, 26167880, 33961781]; SRPK3 (IntAct/BioGRID) [PMID 23602568]; SRRM1 (BioGRID) [PMID 16159877]; SRRM2 (IntAct/BioGRID) [PMID 16159877, 28877994, 35271311]; SRRT (IntAct/BioGRID) [PMID 28877994, 35271311]; SRSF3 (BioGRID) [PMID 33961781]; SRSF4 (BioGRID) [PMID 33961781].
DDX21 interacts with SRSF5 (BioGRID) [PMID 22939629, 33961781]; SRSF6 (BioGRID) [PMID 33961781, 35271311]; SRSF7 (BioGRID) [PMID 22939629]; SRSF9 (BioGRID) [PMID 35271311]; SSB (BioGRID) [PMID 35271311]; SSR1 (IntAct) [PMID 28877994]; SSR3 (BioGRID) [PMID 22939629]; SSRP1 (IntAct/BioGRID) [PMID 15034300, 35271311, 35831314]; STAG2 (BioGRID) [PMID 31010829]; STAU1 (BioGRID) [PMID 23125841, 30948266, 33961781, 35271311, 36232890]; STAU2 (BioGRID) [PMID 33961781, 35271311]; STIP1 (BioGRID) [PMID 33239621]; STOML2 (IntAct) [PMID 28877994]; STON2 (IntAct) [PMID 28877994]; STRBP (BioGRID) [PMID 35271311]; SUB1 (BioGRID) [PMID 35271311]; SUGP2 (BioGRID) [PMID 35271311]; SUMO2 (BioGRID) [PMID 19394292]; SUPT16H (BioGRID) [PMID 22939629, 35271311]; SURF2 (BioGRID) [PMID 33961781]; SURF6 (BioGRID) [PMID 33961781]; SYNCRIP (IntAct/BioGRID) [PMID 28514442, 33961781, 35271311]; TAAR3P (IntAct) [PMID 30021884]; TAF15 (BioGRID) [PMID 35271311]; TAF1A (BioGRID) [PMID 33961781].
DDX21 interacts with TARDBP (BioGRID) [PMID 20020773, 35271311]; TERF1 (IntAct/BioGRID) [PMID 21044950]; TERF2 (IntAct/BioGRID) [PMID 21044950]; TES (BioGRID) [PMID 28378594]; TFCP2 (BioGRID) [PMID 31501420]; THOC1 (BioGRID) [PMID 35271311]; THRAP3 (BioGRID) [PMID 22939629, 35271311]; THUMPD1 (BioGRID) [PMID 26186194, 33961781]; TIFAB (IntAct) [PMID 32101751]; TOP1 (IntAct/BioGRID/HPRD) [PMID 15848144, 17158748, 35271311]; TOP2A (IntAct/BioGRID) [PMID 15034300, 35271311, 35831314]; TP53 (BioGRID) [PMID 32807901]; TRA2A (BioGRID) [PMID 35271311]; TRA2B (BioGRID) [PMID 35271311]; TRAF6 (IntAct) [PMID 17353931]; TRIM24 (BioGRID) [PMID 35803934]; TRIM28 (BioGRID) [PMID 32068487]; TRIM31 (BioGRID) [PMID 34650049]; TRIM33 (BioGRID) [PMID 36261009]; TRIM37 (BioGRID) [PMID 33194618]; TRIM50 (BioGRID) [PMID 28431233]; TRIM67 (BioGRID) [PMID 36215168]; TRIP4 (BioGRID) [PMID 27684187]; TRMT1L (BioGRID) [PMID 33961781]; TSPYL5 (IntAct/BioGRID) [PMID 34591612].
DDX21 interacts with TSR1 (BioGRID) [PMID 35271311]; TUT7 (BioGRID) [PMID 33961781]; U2AF2 (BioGRID) [PMID 26641092]; U2SURP (BioGRID) [PMID 35271311]; UBE2I (BioGRID) [PMID 19596686]; UCHL3 (BioGRID) [PMID 30559450]; UFL1 (BioGRID) [PMID 32807901]; UPF1 (BioGRID) [PMID 35271311]; URB1 (BioGRID) [PMID 33961781]; URB2 (BioGRID) [PMID 33961781]; USP14 (BioGRID) [PMID 30425250]; USP39 (BioGRID) [PMID 35271311]; USP7 (BioGRID) [PMID 36243803]; VCAM1 (IntAct/BioGRID) [PMID 19738201, 22623428]; VDAC1 (IntAct/BioGRID) [PMID 29128334]; VDAC2 (IntAct/BioGRID) [PMID 30021884]; VRK1 (BioGRID) [PMID 28927264]; WDR46 (BioGRID) [PMID 28514442, 33961781]; WDR5 (BioGRID) [PMID 33022573]; WDR77 (HPRD) [PMID 17158748]; WWOX (BioGRID) [PMID 24550385]; WWP2 (BioGRID) [PMID 31048545]; XPC (IntAct) [PMID 34591642]; XRCC5 (HPRD) [PMID 17158748]; XRCC6 (BioGRID/HPRD) [PMID 17158748, 30585729].
DDX21 interacts with XRN2 (IntAct/DIP) [PMID 25470060]; YAP1 (BioGRID) [PMID 31501420]; YBX1 (IntAct/BioGRID) [PMID 23986595, 25497084, 33961781, 35271311]; YBX2 (BioGRID) [PMID 33961781]; YBX3 (BioGRID) [PMID 35271311]; YLPM1 (BioGRID) [PMID 35271311]; YTHDC1 (BioGRID) [PMID 35271311]; YTHDC2 (BioGRID) [PMID 33961781]; YWHAE (BioGRID) [PMID 20462248]; ZBTB7A (BioGRID) [PMID 26446488]; ZC3H10 (BioGRID) [PMID 33961781]; ZC3H11A (BioGRID) [PMID 35271311]; ZC3H14 (BioGRID) [PMID 35271311]; ZC3H18 (IntAct/BioGRID) [PMID 29298432, 35271311]; ZC3H3 (IntAct/BioGRID) [PMID 26186194, 28514442, 33961781]; ZC3H7B (IntAct/BioGRID) [PMID 30021884]; ZC3H8 (BioGRID) [PMID 33961781]; ZC3HAV1 (BioGRID) [PMID 33961781]; ZCCHC17 (BioGRID) [PMID 33961781]; ZCCHC8 (BioGRID) [PMID 35271311]; ZCRB1 (IntAct/BioGRID) [PMID 28514442, 33961781]; ZDHHC5 (IntAct) [PMID 31402609]; ZEB1 (BioGRID) [PMID 34462429]; ZFP62 (BioGRID) [PMID 33961781]; ZFP91 (BioGRID) [PMID 33961781].
DDX21 interacts with ZFR (BioGRID) [PMID 35271311]; ZKSCAN8 (BioGRID) [PMID 33961781]; ZNF22 (BioGRID) [PMID 33961781]; ZNF326 (BioGRID) [PMID 35271311]; ZNF330 (BioGRID) [PMID 34079125]; ZNF48 (BioGRID) [PMID 33961781]; ZNF512 (IntAct/BioGRID) [PMID 28514442, 33961781]; ZNF629 (BioGRID) [PMID 33961781]; ZNF689 (BioGRID) [PMID 33961781]; ZNF746 (BioGRID) [PMID 25315684]; ZNF771 (BioGRID) [PMID 33961781]; ZRANB1 (BioGRID) [PMID 35944360].
DDX21 is affected by ribosomal RNA (IntAct) [PMID 12769854, 14681455, 15558034, 16514417, 16603771, 21326359 and 7 more].
DDX21 is in a complex with ACTA2 (CORUM) [PMID 12777385]; ACTG2 (CORUM) [PMID 12777385]; BAZ1B (IntAct/CORUM) [PMID 12769854, 14681455, 15558034, 16514417, 16603771, 21326359 and 8 more]; BRIX1 (CORUM) [PMID 12777385]; DEK (IntAct/CORUM) [PMID 12769854, 14681455, 15558034, 16514417, 16603771, 21326359 and 8 more]; DHX9 (CORUM) [PMID 12777385, 15034300]; EBNA1BP2 (CORUM) [PMID 12777385]; EEF1A1 (CORUM) [PMID 12777385]; EEF2 (CORUM) [PMID 12777385]; ERCC6 (IntAct/CORUM) [PMID 12769854, 14681455, 15558034, 16514417, 16603771, 21326359 and 8 more]; FBL (CORUM) [PMID 12777385]; GNL3 (CORUM) [PMID 12777385]; H1-10 (CORUM) [PMID 12777385]; H1-3 (CORUM) [PMID 12777385]; H2BC14 (CORUM) [PMID 12777385]; HNRNPA1 (CORUM) [PMID 12777385]; HNRNPC (CORUM) [PMID 15034300]; HNRNPM (CORUM) [PMID 12777385]; HNRNPU (CORUM) [PMID 12777385]; IGF2BP1 (CORUM) [PMID 12777385]; ILF2 (CORUM) [PMID 12777385]; ILF3 (CORUM) [PMID 12777385]; LUC7L2 (CORUM) [PMID 12777385]; LYAR (CORUM) [PMID 12777385]; MYBBP1A (IntAct/CORUM) [PMID 12769854, 12777385, 14681455, 15558034, 16514417, 16603771 and 9 more].
DDX21 is in a complex with MYO1C (IntAct/CORUM) [PMID 12769854, 14681455, 15558034, 16514417, 16603771, 21326359 and 8 more]; NAP1L1 (CORUM) [PMID 12777385]; NCL (CORUM) [PMID 12777385]; NOLC1 (CORUM) [PMID 12777385]; NOP56 (CORUM) [PMID 12777385]; NOP58 (CORUM) [PMID 12777385]; NPM1 (CORUM) [PMID 12777385]; PRPF8 (CORUM) [PMID 15034300]; PWP1 (CORUM) [PMID 12777385]; RBM28 (CORUM) [PMID 12777385]; RPL10 (CORUM) [PMID 12777385]; RPL10A (CORUM) [PMID 12777385]; RPL11 (CORUM) [PMID 12777385]; RPL12 (CORUM) [PMID 12777385]; RPL13 (CORUM) [PMID 12777385]; RPL13A (CORUM) [PMID 12777385]; RPL14 (CORUM) [PMID 12777385]; RPL15 (CORUM) [PMID 12777385]; RPL17 (CORUM) [PMID 12777385]; RPL18 (CORUM) [PMID 12777385]; RPL18A (CORUM) [PMID 12777385]; RPL19 (CORUM) [PMID 12777385]; RPL21 (CORUM) [PMID 12777385]; RPL22 (CORUM) [PMID 12777385]; RPL23 (CORUM) [PMID 12777385].
DDX21 is in a complex with RPL23A (CORUM) [PMID 12777385]; RPL24 (CORUM) [PMID 12777385]; RPL26 (CORUM) [PMID 12777385]; RPL27 (CORUM) [PMID 12777385]; RPL27A (CORUM) [PMID 12777385]; RPL28 (CORUM) [PMID 12777385]; RPL29 (CORUM) [PMID 12777385]; RPL3 (CORUM) [PMID 12777385]; RPL30 (CORUM) [PMID 12777385]; RPL31 (CORUM) [PMID 12777385]; RPL32 (CORUM) [PMID 12777385]; RPL35 (CORUM) [PMID 12777385]; RPL35A (CORUM) [PMID 12777385]; RPL36 (CORUM) [PMID 12777385]; RPL36A (CORUM) [PMID 12777385]; RPL37A (CORUM) [PMID 12777385]; RPL39 (CORUM) [PMID 12777385]; RPL4 (CORUM) [PMID 12777385]; RPL5 (CORUM) [PMID 12777385]; RPL6 (CORUM) [PMID 12777385]; RPL7 (CORUM) [PMID 12777385]; RPL7A (CORUM) [PMID 12777385]; RPL8 (CORUM) [PMID 12777385]; RPL9 (CORUM) [PMID 12777385]; RPL9P7 (CORUM) [PMID 12777385].
DDX21 is in a complex with RPL9P8 (CORUM) [PMID 12777385]; RPLP0 (CORUM) [PMID 12777385]; RPLP1 (CORUM) [PMID 12777385]; RPLP2 (CORUM) [PMID 12777385]; RPS11 (CORUM) [PMID 12777385]; RPS12 (CORUM) [PMID 12777385]; RPS13 (CORUM) [PMID 12777385]; RPS14 (CORUM) [PMID 12777385]; RPS15 (CORUM) [PMID 12777385]; RPS15A (CORUM) [PMID 12777385]; RPS16 (CORUM) [PMID 12777385]; RPS17 (CORUM) [PMID 12777385]; RPS18 (CORUM) [PMID 12777385]; RPS2 (CORUM) [PMID 12777385]; RPS23 (CORUM) [PMID 12777385]; RPS24 (CORUM) [PMID 12777385]; RPS29 (CORUM) [PMID 12777385]; RPS3A (CORUM) [PMID 12777385]; RPS6 (CORUM) [PMID 12777385]; RPS7 (CORUM) [PMID 12777385]; RPS8 (CORUM) [PMID 12777385]; RPS9 (CORUM) [PMID 12777385]; RSL1D1 (CORUM) [PMID 12777385]; SCYL2 (CORUM) [PMID 12777385]; SF3B1 (IntAct/CORUM) [PMID 12769854, 14681455, 15558034, 16514417, 16603771, 21326359 and 8 more].
DDX21 is in a complex with SLC25A5 (CORUM) [PMID 12777385]; SMARCA5 (IntAct/CORUM) [PMID 12769854, 14681455, 15558034, 16514417, 16603771, 21326359 and 8 more]; SNU13 (CORUM) [PMID 12777385]; SPEF2 (CORUM) [PMID 16603771]; SRP14 (CORUM) [PMID 12777385]; SRPK1 (CORUM) [PMID 12777385, 15034300]; SSRP1 (CORUM) [PMID 15034300]; TCOF1 (CORUM) [PMID 12777385]; TOP1 (CORUM) [PMID 12777385]; TOP2A (CORUM) [PMID 15034300]; TUBA1A (CORUM) [PMID 12777385]; TUBB1 (CORUM) [PMID 12777385]; TUFM (CORUM) [PMID 12777385]; U2AF1 (CORUM) [PMID 12777385]; U2AF2 (CORUM) [PMID 12777385]; YBX1 (CORUM) [PMID 12777385].